galactosialidosis
Xenopus tropicalis, Alliance of Genome Resources disease annotations

A lysosomal storage disease that is characterized by combined deficiency of beta-galactosidase and neuraminidase that has material basis in homozygous or compound heterozygous mutation in the CTSA gene on chromosome 20q13.

Identifier: DOID:0080540
Synonyms: cathepsin A deficiency; COMBINED DEFICIENCY OF SIALIDASE AND BETA GALACTOSIDASE; deficiency of cathepsin A; Goldberg syndrome; GSL; Lysosomal Protective Protein Deficiency
Parent terms: is a lysosomal storage disease
Evidence codes: IEA electronic annotation

Associated genes (1):
- ctsa (cathepsin A): implicated via orthology, IEA based on CTSA (Hsa)
